Set: TG(18:3(6Z,9Z,12Z)/20:4(5Z,8Z,11Z,14Z)/20:5(5Z,8Z,11Z,14Z,17Z))
Species: Homo sapiens
Database: Harmonizome dataset HMDB Metabolites of Enzymes
Link: http://www.hmdb.ca/metabolites/HMDB53121
Set type: metabolite
Association: protein-metabolite associations by manual literature curation
Measurement: association by literature curation

Genes (34):
- PNPLA4 (patatin like domain 4, phospholipase and triacylglycerol lipase)
- APOB (apolipoprotein B)
- LIPG (lipase G, endothelial type)
- CPT2 (carnitine palmitoyltransferase 2)
- APOA4 (apolipoprotein A4)
- LIPA (lipase A, lysosomal acid type)
- CEL (carboxyl ester lipase)
- MTTP (microsomal triglyceride transfer protein)
- APOC3 (apolipoprotein C3)
- LIPC (lipase C, hepatic type)
- MOGAT2 (monoacylglycerol O-acyltransferase 2)
- MGLL (monoglyceride lipase)
- PNPLA3 (patatin like domain 3, 1-acylglycerol-3-phosphate O-acyltransferase)
- CPT1A (carnitine palmitoyltransferase 1A)
- DGAT1 (diacylglycerol O-acyltransferase 1)
- MOGAT1 (monoacylglycerol O-acyltransferase 1)
- PNLIPRP1 (pancreatic lipase related protein 1)
- PNLIPRP2 (pancreatic lipase related protein 2 (gene/pseudogene))
- CD36 (CD36 molecule (CD36 blood group))
- APOA1 (apolipoprotein A1)
- DGAT2 (diacylglycerol O-acyltransferase 2)
- LPL (lipoprotein lipase)
- CES1 (carboxylesterase 1)
- P4HB (prolyl 4-hydroxylase subunit beta)
- MOGAT3 (monoacylglycerol O-acyltransferase 3)
- PNLIP (pancreatic lipase)
- SLC27A1 (solute carrier family 27 member 1)
- LIPE (lipase E, hormone sensitive type)
- CETP (cholesteryl ester transfer protein)
- APOE (apolipoprotein E)
- LIPF (lipase F, gastric type)
- APOA5 (apolipoprotein A5)
- PLB1 (phospholipase B1)
- CPT1B (carnitine palmitoyltransferase 1B)
